Aspergillus amstelodami: curated Gene Ontology annotations
Source: UniProt-GOA
Evidence codes: IDA direct assay

lipid binding (molecular function, GO:0008289)
- K7N5L0 (Fungal defensin eurocin): enables, IDA PMID:23093408

host cell plasma membrane (cellular component, GO:0020002)
- K7N5L0: located in, IDA PMID:23093408

protein-lipid complex (cellular component, GO:0032994)
- K7N5L0: part of, IDA PMID:23093408

defense response to Gram-positive bacterium (biological process, GO:0050830)
- K7N5L0: involved in, IDA PMID:23093408
